17906199-SuppTable2
Homo sapiens, Harmonizome dataset GeneSigDB Published Gene Signatures

Study: PMID:17906199
Link: http://genesigdb.org/genesigdb/signaturedetail.jsp?signatureId=17906199-SuppTable2
Set type: PubMedID
Association: gene-PubMedID associations by PubMedID of publication reporting gene signature
Measurement: association by data aggregation

Genes (78):
- ITIH2 (inter-alpha-trypsin inhibitor heavy chain 2)
- CBFA2T3 (CBFA2/RUNX1 partner transcriptional co-repressor 3)
- KSR1 (kinase suppressor of ras 1)
- INHBB (inhibin subunit beta B)
- AHCY (adenosylhomocysteinase)
- FABP5 (fatty acid binding protein 5)
- TNFAIP1 (TNF alpha induced protein 1)
- ATP1A1 (ATPase Na+/K+ transporting subunit alpha 1)
- HOXA10 (homeobox A10)
- DENND2B (DENN domain containing 2B)
- PPFIA3 (PPFI scaffold protein A3)
- SSX5 (SSX family member 5)
- SEC61G (SEC61 translocon subunit gamma)
- ABCC6 (ATP binding cassette subfamily C member 6)
- VAPB (VAMP associated protein B and C)
- EZH1 (enhancer of zeste 1 polycomb repressive complex 2 subunit)
- NTRK2 (neurotrophic receptor tyrosine kinase 2)
- MCAM (melanoma cell adhesion molecule)
- REV3L (REV3 like, DNA directed polymerase zeta catalytic subunit)
- IGHG1 (immunoglobulin heavy constant gamma 1 (G1m marker))
- FEZ1 (fasciculation and elongation protein zeta 1)
- BUB1B (BUB1 mitotic checkpoint serine/threonine kinase B)
- ART1 (ADP-ribosyltransferase 1)
- PSMD4 (proteasome 26S subunit ubiquitin receptor, non-ATPase 4)
- SRM (spermidine synthase)
- SULT1A2 (sulfotransferase family 1A member 2)
- MAGED2 (MAGE family member D2)
- SLC1A4 (solute carrier family 1 member 4)
- PSMB9 (proteasome 20S subunit beta 9)
- RIOK3 (RIO kinase 3)
- RBBP4 (RB binding protein 4, chromatin remodeling factor)
- SLC16A3 (solute carrier family 16 member 3)
- TFAM (transcription factor A, mitochondrial)
- HOXB13 (homeobox B13)
- GYPC (glycophorin C (Gerbich blood group))
- PRAF2 (PRA1 domain family member 2)
- GPC3 (glypican 3)
- TPP2 (tripeptidyl peptidase 2)
- RPL22 (ribosomal protein L22)
- HOXA4 (homeobox A4)
- DNAJB6 (DnaJ heat shock protein family (Hsp40) member B6)
- ACTN1 (actinin alpha 1)
- RAC1 (Rac family small GTPase 1)
- KCTD2 (potassium channel tetramerization domain containing 2)
- H3-3B (H3.3 histone B)
- MFAP1 (microfibril associated protein 1)
- RBM4 (RNA binding motif protein 4)
- HLA-DMA (major histocompatibility complex, class II, DM alpha)
- PRCC (proline rich mitotic checkpoint control factor)
- RPS6KA2 (ribosomal protein S6 kinase A2)
- RPS27 (ribosomal protein S27)
- MGST3 (microsomal glutathione S-transferase 3)
- ANXA4 (annexin A4)
- VTN (vitronectin)
- PXDC1 (PX domain containing 1)
- ADAM17 (ADAM metallopeptidase domain 17)
- UBR2 (ubiquitin protein ligase E3 component n-recognin 2)
- TCEAL4 (transcription elongation factor A like 4)
- ICAM2 (intercellular adhesion molecule 2)
- JTB (jumping translocation breakpoint)
- RPS18 (ribosomal protein S18)
- ITGA1 (integrin subunit alpha 1)
- MEF2D (myocyte enhancer factor 2D)
- PRPSAP2 (phosphoribosyl pyrophosphate synthetase associated protein 2)
- NPTN (neuroplastin)
- HIRIP3 (HIRA interacting protein 3)
- TGM2 (transglutaminase 2)
- ATP6V1D (ATPase H+ transporting V1 subunit D)
- FBXO28 (F-box protein 28)
- BSCL2 (BSCL2 lipid droplet biogenesis associated, seipin)
- CALD1 (caldesmon 1)
- NCOA1 (nuclear receptor coactivator 1)
- UQCRC2 (ubiquinol-cytochrome c reductase core protein 2)
- IRAK1 (interleukin 1 receptor associated kinase 1)
- HMGCR (3-hydroxy-3-methylglutaryl-CoA reductase)
- MAP4 (microtubule associated protein 4)
- GRB14 (growth factor receptor bound protein 14)
- FRYL (FRY like transcription coactivator)
